Organism: Homo sapiens
Source: miEAA, GO Annotations indirect mature

microRNAs (528):
hsa-let-7a-2-3p, hsa-let-7b-5p, hsa-let-7c-5p, hsa-let-7e-5p, hsa-let-7g-3p, hsa-let-7g-5p, hsa-miR-1-3p, hsa-miR-100-5p, hsa-miR-101-3p, hsa-miR-103a-3p, hsa-miR-106a-3p, hsa-miR-106a-5p, hsa-miR-106b-5p, hsa-miR-107, hsa-miR-10a-5p, hsa-miR-1179, hsa-miR-1183, hsa-miR-1200, hsa-miR-1207-5p, hsa-miR-122-3p, hsa-miR-1224-3p, hsa-miR-1226-3p, hsa-miR-1228-3p, hsa-miR-1233-5p, hsa-miR-1236-3p,
hsa-miR-1237-3p, hsa-miR-1238-5p, hsa-miR-124-3p, hsa-miR-1244, hsa-miR-1247-3p, hsa-miR-1248, hsa-miR-1271-3p, hsa-miR-1273h-5p, hsa-miR-1277-5p, hsa-miR-1278, hsa-miR-1281, hsa-miR-129-5p, hsa-miR-1301-5p, hsa-miR-1302, hsa-miR-1304-3p, hsa-miR-1307-3p, hsa-miR-1323, hsa-miR-1343-3p, hsa-miR-1343-5p, hsa-miR-139-5p, hsa-miR-141-5p, hsa-miR-142-3p, hsa-miR-148a-3p, hsa-miR-148b-3p, hsa-miR-149-3p,
hsa-miR-149-5p, hsa-miR-150-5p, hsa-miR-152-3p, hsa-miR-153-3p, hsa-miR-155-5p, hsa-miR-15b-5p, hsa-miR-16-1-3p, hsa-miR-16-2-3p, hsa-miR-16-5p, hsa-miR-17-3p, hsa-miR-17-5p, hsa-miR-181b-5p, hsa-miR-181d-5p, hsa-miR-183-5p, hsa-miR-185-3p, hsa-miR-185-5p, hsa-miR-186-3p, hsa-miR-186-5p, hsa-miR-18a-3p, hsa-miR-18a-5p, hsa-miR-1909-3p, hsa-miR-191-3p, hsa-miR-1911-3p, hsa-miR-1913, hsa-miR-1915-3p,
hsa-miR-192-5p, hsa-miR-193a-3p, hsa-miR-193b-3p, hsa-miR-194-3p, hsa-miR-195-3p, hsa-miR-197-3p, hsa-miR-1976, hsa-miR-200a-3p, hsa-miR-200c-5p, hsa-miR-204-5p, hsa-miR-205-5p, hsa-miR-206, hsa-miR-20a-3p, hsa-miR-20a-5p, hsa-miR-20b-5p, hsa-miR-21-5p, hsa-miR-2110, hsa-miR-2115-3p, hsa-miR-212-5p, hsa-miR-214-3p, hsa-miR-214-5p, hsa-miR-215-5p, hsa-miR-218-5p, hsa-miR-219a-1-3p, hsa-miR-219a-2-3p,
hsa-miR-22-3p, hsa-miR-221-3p, hsa-miR-222-3p, hsa-miR-222-5p, hsa-miR-224-5p, hsa-miR-23a-3p, hsa-miR-23a-5p, hsa-miR-23b-3p, hsa-miR-23b-5p, hsa-miR-24-3p, hsa-miR-25-3p, hsa-miR-2681-3p, hsa-miR-26b-5p, hsa-miR-296-3p, hsa-miR-302a-3p, hsa-miR-302b-3p, hsa-miR-302b-5p, hsa-miR-302c-3p, hsa-miR-302d-3p, hsa-miR-302d-5p, hsa-miR-302e, hsa-miR-3064-5p, hsa-miR-30a-5p, hsa-miR-30b-3p, hsa-miR-30c-5p,
hsa-miR-30e-5p, hsa-miR-3117-5p, hsa-miR-3125, hsa-miR-3127-3p, hsa-miR-3133, hsa-miR-3144-5p, hsa-miR-3149, hsa-miR-3150a-3p, hsa-miR-3152-3p, hsa-miR-3153, hsa-miR-3160-3p, hsa-miR-3174, hsa-miR-3175, hsa-miR-3177-5p, hsa-miR-3190-5p, hsa-miR-3191-3p, hsa-miR-3192-5p, hsa-miR-32-5p, hsa-miR-320a-3p, hsa-miR-320e, hsa-miR-324-3p, hsa-miR-325, hsa-miR-328-3p, hsa-miR-331-3p, hsa-miR-335-5p,
hsa-miR-342-3p, hsa-miR-342-5p, hsa-miR-345-5p, hsa-miR-34a-5p, hsa-miR-34c-3p, hsa-miR-34c-5p, hsa-miR-361-5p, hsa-miR-3619-5p, hsa-miR-362-5p, hsa-miR-363-3p, hsa-miR-3668, hsa-miR-367-3p, hsa-miR-3672, hsa-miR-3674, hsa-miR-3675-3p, hsa-miR-3675-5p, hsa-miR-3677-5p, hsa-miR-3680-3p, hsa-miR-3685, hsa-miR-3689a-3p, hsa-miR-3689b-3p, hsa-miR-3689c, hsa-miR-3689d, hsa-miR-370-3p, hsa-miR-371a-5p,
hsa-miR-371b-5p, hsa-miR-372-3p, hsa-miR-372-5p, hsa-miR-373-3p, hsa-miR-373-5p, hsa-miR-374a-3p, hsa-miR-374c-3p, hsa-miR-375-3p, hsa-miR-377-3p, hsa-miR-377-5p, hsa-miR-378a-3p, hsa-miR-378a-5p, hsa-miR-384, hsa-miR-3916, hsa-miR-3925-3p, hsa-miR-3926, hsa-miR-3934-5p, hsa-miR-3943, hsa-miR-421, hsa-miR-425-5p, hsa-miR-4252, hsa-miR-4257, hsa-miR-4267, hsa-miR-4271, hsa-miR-4275,
hsa-miR-4279, hsa-miR-4283, hsa-miR-4284, hsa-miR-4294, hsa-miR-4298, hsa-miR-4300, hsa-miR-4321, hsa-miR-4324, hsa-miR-4325, hsa-miR-4424, hsa-miR-4433b-3p, hsa-miR-4436a, hsa-miR-4454, hsa-miR-4460, hsa-miR-4476, hsa-miR-4485-5p, hsa-miR-4487, hsa-miR-4489, hsa-miR-4493, hsa-miR-4509, hsa-miR-450b-5p, hsa-miR-452-3p, hsa-miR-4530, hsa-miR-4537, hsa-miR-455-3p,
hsa-miR-4638-5p, hsa-miR-4641, hsa-miR-4642, hsa-miR-4645-5p, hsa-miR-4648, hsa-miR-4652-5p, hsa-miR-4667-5p, hsa-miR-4668-5p, hsa-miR-4673, hsa-miR-4676-5p, hsa-miR-4677-3p, hsa-miR-4679, hsa-miR-4682, hsa-miR-4684-5p, hsa-miR-4687-3p, hsa-miR-4688, hsa-miR-4691-5p, hsa-miR-4699-3p, hsa-miR-4700-5p, hsa-miR-4703-3p, hsa-miR-4707-3p, hsa-miR-4709-5p, hsa-miR-4710, hsa-miR-4712-5p, hsa-miR-4716-3p,
hsa-miR-4718, hsa-miR-4720-5p, hsa-miR-4722-3p, hsa-miR-4723-5p, hsa-miR-4724-5p, hsa-miR-4725-3p, hsa-miR-4726-3p, hsa-miR-4727-3p, hsa-miR-4728-3p, hsa-miR-4728-5p, hsa-miR-4731-3p, hsa-miR-4731-5p, hsa-miR-4732-5p, hsa-miR-4733-3p, hsa-miR-4735-5p, hsa-miR-4742-5p, hsa-miR-4744, hsa-miR-4753-5p, hsa-miR-4757-5p, hsa-miR-4763-3p, hsa-miR-4772-3p, hsa-miR-4775, hsa-miR-4778-3p, hsa-miR-4786-5p, hsa-miR-4793-5p,
hsa-miR-4798-5p, hsa-miR-4799-3p, hsa-miR-4801, hsa-miR-484, hsa-miR-485-5p, hsa-miR-490-3p, hsa-miR-493-3p, hsa-miR-495-3p, hsa-miR-497-3p, hsa-miR-498-5p, hsa-miR-499b-5p, hsa-miR-5000-3p, hsa-miR-5000-5p, hsa-miR-5002-5p, hsa-miR-5003-5p, hsa-miR-500b-5p, hsa-miR-501-5p, hsa-miR-505-3p, hsa-miR-505-5p, hsa-miR-507, hsa-miR-508-5p, hsa-miR-5089-5p, hsa-miR-510-5p, hsa-miR-512-3p, hsa-miR-512-5p,
hsa-miR-513c-5p, hsa-miR-514b-5p, hsa-miR-5193, hsa-miR-5196-3p, hsa-miR-519d-3p, hsa-miR-520a-3p, hsa-miR-520b-3p, hsa-miR-520c-3p, hsa-miR-520d-3p, hsa-miR-520e-3p, hsa-miR-520g-3p, hsa-miR-520h, hsa-miR-526b-3p, hsa-miR-542-3p, hsa-miR-544b, hsa-miR-548a-3p, hsa-miR-548a-5p, hsa-miR-548ab, hsa-miR-548ad-5p, hsa-miR-548ae-3p, hsa-miR-548ae-5p, hsa-miR-548ah-3p, hsa-miR-548aj-3p, hsa-miR-548ak, hsa-miR-548am-3p,
hsa-miR-548am-5p, hsa-miR-548ap-5p, hsa-miR-548aq-3p, hsa-miR-548aq-5p, hsa-miR-548ar-3p, hsa-miR-548ar-5p, hsa-miR-548as-5p, hsa-miR-548au-5p, hsa-miR-548av-3p, hsa-miR-548av-5p, hsa-miR-548ay-5p, hsa-miR-548az-3p, hsa-miR-548b-5p, hsa-miR-548bb-5p, hsa-miR-548c-5p, hsa-miR-548d-5p, hsa-miR-548e-3p, hsa-miR-548f-3p, hsa-miR-548h-5p, hsa-miR-548i, hsa-miR-548j-3p, hsa-miR-548j-5p, hsa-miR-548k, hsa-miR-548l, hsa-miR-548o-3p,
hsa-miR-548o-5p, hsa-miR-548s, hsa-miR-548u, hsa-miR-548w, hsa-miR-548x-3p, hsa-miR-548y, hsa-miR-550a-3-5p, hsa-miR-550a-3p, hsa-miR-550a-5p, hsa-miR-550b-2-5p, hsa-miR-557, hsa-miR-5571-3p, hsa-miR-558, hsa-miR-5580-3p, hsa-miR-5580-5p, hsa-miR-5588-5p, hsa-miR-5589-5p, hsa-miR-559, hsa-miR-5590-5p, hsa-miR-5591-5p, hsa-miR-564, hsa-miR-5688, hsa-miR-5690, hsa-miR-5698, hsa-miR-571,
hsa-miR-575, hsa-miR-582-5p, hsa-miR-589-3p, hsa-miR-590-3p, hsa-miR-592, hsa-miR-595, hsa-miR-600, hsa-miR-6072, hsa-miR-6073, hsa-miR-6086, hsa-miR-6090, hsa-miR-615-3p, hsa-miR-616-5p, hsa-miR-618, hsa-miR-619-5p, hsa-miR-626, hsa-miR-634, hsa-miR-642a-3p, hsa-miR-642b-3p, hsa-miR-648, hsa-miR-6499-3p, hsa-miR-6502-5p, hsa-miR-6504-5p, hsa-miR-6506-5p, hsa-miR-6510-5p,
hsa-miR-6514-3p, hsa-miR-6515-3p, hsa-miR-6516-5p, hsa-miR-652-3p, hsa-miR-656-3p, hsa-miR-660-3p, hsa-miR-670-3p, hsa-miR-6716-5p, hsa-miR-6722-3p, hsa-miR-6726-5p, hsa-miR-6727-3p, hsa-miR-6733-5p, hsa-miR-6739-5p, hsa-miR-6741-3p, hsa-miR-6742-3p, hsa-miR-6743-5p, hsa-miR-6744-3p, hsa-miR-6746-5p, hsa-miR-6747-3p, hsa-miR-6749-3p, hsa-miR-6753-5p, hsa-miR-6755-3p, hsa-miR-6756-3p, hsa-miR-6758-5p, hsa-miR-6763-5p,
hsa-miR-6764-5p, hsa-miR-6767-3p, hsa-miR-6771-3p, hsa-miR-6771-5p, hsa-miR-6778-3p, hsa-miR-6778-5p, hsa-miR-6779-5p, hsa-miR-6780a-5p, hsa-miR-6780b-5p, hsa-miR-6783-3p, hsa-miR-6785-5p, hsa-miR-6790-3p, hsa-miR-6791-3p, hsa-miR-6792-3p, hsa-miR-6794-5p, hsa-miR-6798-3p, hsa-miR-6798-5p, hsa-miR-6799-5p, hsa-miR-6807-5p, hsa-miR-6808-5p, hsa-miR-6809-5p, hsa-miR-6810-5p, hsa-miR-6811-3p, hsa-miR-6813-3p, hsa-miR-6819-3p,
hsa-miR-6821-3p, hsa-miR-6825-5p, hsa-miR-6826-3p, hsa-miR-6827-5p, hsa-miR-6829-3p, hsa-miR-6832-5p, hsa-miR-6836-3p, hsa-miR-6840-3p, hsa-miR-6847-3p, hsa-miR-6847-5p, hsa-miR-6849-3p, hsa-miR-6851-5p, hsa-miR-6852-5p, hsa-miR-6856-5p, hsa-miR-6858-3p, hsa-miR-6859-5p, hsa-miR-6864-3p, hsa-miR-6866-5p, hsa-miR-6868-3p, hsa-miR-6870-3p, hsa-miR-6870-5p, hsa-miR-6872-3p, hsa-miR-6873-5p, hsa-miR-6876-3p, hsa-miR-6876-5p,
hsa-miR-6877-3p, hsa-miR-6878-3p, hsa-miR-6881-3p, hsa-miR-6883-5p, hsa-miR-6884-5p, hsa-miR-6890-3p, hsa-miR-6891-3p, hsa-miR-6893-3p, hsa-miR-6893-5p, hsa-miR-7-1-3p, hsa-miR-7-2-3p, hsa-miR-7106-5p, hsa-miR-7111-5p, hsa-miR-7161-5p, hsa-miR-744-5p, hsa-miR-759, hsa-miR-760, hsa-miR-761, hsa-miR-764, hsa-miR-766-3p, hsa-miR-769-5p, hsa-miR-770-5p, hsa-miR-7703, hsa-miR-7847-3p, hsa-miR-7851-3p,
hsa-miR-7854-3p, hsa-miR-7855-5p, hsa-miR-7974, hsa-miR-7975, hsa-miR-7977, hsa-miR-8054, hsa-miR-8084, hsa-miR-8087, hsa-miR-8089, hsa-miR-874-5p, hsa-miR-877-3p, hsa-miR-877-5p, hsa-miR-889-3p, hsa-miR-891a-3p, hsa-miR-891b, hsa-miR-920, hsa-miR-921, hsa-miR-92a-1-5p, hsa-miR-92a-3p, hsa-miR-92b-3p, hsa-miR-93-3p, hsa-miR-93-5p, hsa-miR-939-3p, hsa-miR-939-5p, hsa-miR-940,
hsa-miR-96-3p, hsa-miR-96-5p, hsa-miR-98-5p

microRNA set: DNA polymerase binding (GO:0070182)
